# FOXP2 (forkhead box P2)

Organism: Homo sapiens
Source: ChEA3 tissue library, innate immunity
Content: genes co-expressed with the factor in samples of this tissue

Co-expressed genes (300):
ZNF521, TRIM2, NREP, ROBO1, KCNQ3, PTPRG, RBFOX2, MAP6, PCDHB2, ABI2, MAGI3, ELAVL2, PCLO, ZNF536, KIF21A, THSD7A, ZNF608, POU3F4, POU3F2, ADGRL3, DCX, DACH1, FZD3, RUNX1T1, AUTS2,
MAGI1, SOX11, ZIC5, ZNF532, FNBP1L, GRIA3, ROBO2, CACNA2D1, ZIC1, PFN2, TEAD1, ADGRL2, GRIA4, MAP2, NUDT3, PPFIA2, ADGRB3, CTNND2, CSRNP3, NFIA, SCN3A, KIAA1549L, SOX9, ST8SIA1, ADCY1,
ASXL3, RFX3, GPM6B, DDAH1, VANGL2, TSPAN6, ZIC3, EBF2, LRRC7, FAT3, MAPK10, RCN2, WNT3, TFAP2B, RFX4, ADGRA3, CACHD1, DPP10, SLC35F1, TMEM47, NOVA1, NEUROG2, SOX4, RP3-403A15.5, TMEFF1,
PAK3, CHD7, PPP1R9A, RCOR2, NEO1, CLVS2, MYEF2, LRRC4C, PGAP4, SEMA6A, FIBIN, MID1, FIGN, ERBB4, MEX3A, TMEM178B, FLRT3, STOX2, CNTN4, NMNAT2, ZFYVE9, CBX5, ANK2, ST8SIA2, CHL1,
SCHIP1, WNK3, NBEA, SERTAD4, SEPTIN3, NAP1L1, MN1, KIAA1549, RFTN2, CXADR, NOVA2, SOBP, TAGLN3, DLG3, CDH2, KIF3A, PIK3R3, PGAP1, AFDN, PTPN21, ZFHX4, SNCAIP, TMTC4, DLG2, PTPRD,
RELN, LRRN3, PAX3, NOS1AP, KIAA0408, NFIB, RAB3C, AKAP6, DCC, CXXC4, DCLK2, TTC3, ZNF711, RGMB, GOLGA2P10, PLCH1, CASK, SDK1, GRIA1, SCN3B, NADK2, TENM3, AFAP1, DZIP1, MYT1L,
PNMA2, PIP4K2B, SGCB, TOX3, NR2F2, NRG3, JAM2, CRISPLD1, CNTN1, MYH10, CNTN2, KIF5A, ADAM22, GPC2, CRB2, EGLN1, EFNB2, WNT7A, CADM3, PARD3B, KCTD3, KIF5C, POU3F3, MORN4, APBA2,
ZIC2, NOL4, NTRK2, PDZRN3, RBFOX1, GLI3, SPTBN1, EML5, FSTL5, DLG5, UNC5D, MEGF10, GAREM1, NUCKS1, PCDH10, LRATD1, LMX1B, IRX2, PEG3, CLSTN2, STK39, SOX1, ABAT, SNAP91, CBX1,
ARHGAP21, ELMOD1, FAM171A1, CASD1, AGAP1, ARK2C, ZIC4, GPM6A, NRXN1, POU4F1, EFNB3, TUBB2B, NHLH1, PCDHB5, RCN1, TMEFF2, NCAM2, ARHGEF9, MCF2L, CASTOR3P, PCDHB10, SLAIN1, FHOD3, NAP1L3, SYT11,
RAB6B, PTPN11, DPYSL3, FGF11, BSN, SRGAP3, EBF3, CAMK4, KLHDC8A, B3GALNT1, DBN1, PNMA8A, EPB41L4B, MMP16, TCAF1, WASF1, ADCYAP1R1, KLHL23, PHF21B, KCNQ2, CD24, HMGN1, BNIP3, BICD1, RUFY3,
NPAS3, MAP1B, PCDH7, PCDHGB6, CADPS, DCLK1, FAM171B, SYT1, FEZ1, TENM2, PTPRN2, PCYT1B, PPFIA4, MBOAT2, ANKRD50, PAK5, NEUROD6, ARFGEF3, ENAH, PLPPR4, GRIA2, TMEM132C, CASC3, CRMP1, NCKAP1,
LRP2, ARL10, NCAN, PTPRZ1, GPR161, MPDZ, COL4A5, TSPAN18, FRRS1L, GNG2, SYT13, PCDHGB4, QKI, KIF1A, PSIP1, LRP4, PYGO1, SCRN1, SLC10A4, SIX2, SV2A, VGLL3, TSPAN5, LRRN1, KLF12
